GO term: striated muscle cell differentiation
Species: Bos taurus
Database: Gene Ontology annotations
Description: The process in which a relatively unspecialized cell acquires specialized features of a striated muscle cell; striated muscle fibers are divided by transverse bands into striations, and cardiac and voluntary muscle are types of striated muscle.
Identifier: GO:0051146
Parent terms: is a muscle cell differentiation
Child terms with annotated genes: myotube differentiation (24); striated muscle cell development (58); cardiac muscle cell differentiation (28)
Aspect: biological process
Evidence codes: IBA biological aspect of ancestor; IEA electronic annotation; ISS sequence or structural similarity

Genes annotated directly (3):
- MYOD1 (myogenic differentiation 1): involved in, ISS PMID:17028574
- MTLN (mitoregulin): involved in, IEA
- POPDC3 (popeye domain cAMP effector 3): involved in, IBA

Further genes annotated to more specific terms (78):
- A0A3Q1NI96
- A0ABI0NYG5
- ACTA1 (actin alpha 1, skeletal muscle)
- ACTA2 (actin alpha 2, smooth muscle)
- ACTN1 (actinin alpha 1)
- ACTN2 (actinin alpha 2)
- ADAMTS15 (ADAM metallopeptidase with thrombospondin type 1 motif 15)
- ADAMTS5 (ADAM metallopeptidase with thrombospondin type 1 motif 5)
- ADPRHL1 (ADP-ribosylhydrolase like 1)
- ALPK2 (alpha kinase 2)
- ALPK3 (alpha kinase 3)
- ASB2 (ankyrin repeat and SOCS box containing 2)
- BBS5 (Bardet-Biedl syndrome 5)
- BMP10 (bone morphogenetic protein 10)
- BMP4 (bone morphogenetic protein 4)
- CAPN3 (calpain 3)
- CAV2 (caveolin 2)
- CBY1 (chibby 1, beta catenin antagonist)
- CD81 (CD81 molecule)
- CD9 (CD9 molecule)
- CFLAR (CASP8 and FADD like apoptosis regulator)
- CNTNAP1 (contactin associated protein 1)
- COL6A1 (collagen type VI alpha 1 chain)
- CSRP1 (cysteine and glycine rich protein 1)
- CSRP2 (cysteine and glycine rich protein 2)
- CSRP3 (cysteine and glycine rich protein 3)
- CXADR (CXADR Ig-like cell adhesion molecule)
- DOCK1 (dedicator of cytokinesis 1)
- FER1L5 (fer-1 like family member 5)
- FLII (FLII actin remodeling protein)
- GREM1 (gremlin 1, DAN family BMP antagonist)
- IGF1 (insulin like growth factor 1)
- IRX3 (iroquois homeobox 3)
- ITGB1 (integrin subunit beta 1)
- KDM6B (lysine demethylase 6B)
- KLHL40 (kelch like family member 40)
- KRT19 (keratin 19)
- KRT8 (keratin 8)
- LMOD2 (leiomodin 2)
- LMOD3 (leiomodin 3)
- LOC515823 (keratin, type II cytoskeletal 8-like)
- LRRC10 (leucine rich repeat containing 10)
- MAML1 (mastermind like transcriptional coactivator 1)
- MEF2C (myocyte enhancer factor 2C)
- MESP1 (mesoderm posterior bHLH transcription factor 1)
- MYH11 (myosin heavy chain 11)
- MYMK (myomaker, myoblast fusion factor)
- MYOCD (myocardin)
- MYOM1 (myomesin 1)
- MYOM2 (myomesin 2)
- MYOZ1 (myozenin 1)
- MYOZ2 (myozenin 2)
- MYPN (myopalladin)
- NEBL (nebulette)
- NEURL2 (neuralized E3 ubiquitin protein ligase 2)
- NKX2-6 (NK2 homeobox 6)
- NPHS1 (NPHS1 adhesion molecule, nephrin)
- PDGFRB (platelet derived growth factor receptor beta)
- PPP3CA (protein phosphatase 3 catalytic subunit alpha)
- PPP3CB (protein phosphatase 3 catalytic subunit beta)
- PRICKLE1 (prickle planar cell polarity protein 1)
- PROX1 (prospero homeobox 1)
- PTGFRN (prostaglandin F2 receptor inhibitor)
- RYR1 (ryanodine receptor 1)
- SDC1 (syndecan 1)
- SHOX2 (SHOX homeobox 2)
- SIK1 (salt inducible kinase 1)
- SIX4 (SIX homeobox 4)
- TCAP (titin-cap)
- TMEM182 (transmembrane protein 182)
- TMOD1 (tropomodulin 1)
- TMOD2 (tropomodulin 2)
- TMOD3 (tropomodulin 3)
- TMOD4 (tropomodulin 4)
- TNNT1 (troponin T1, slow skeletal type)
- TNNT2 (troponin T2, cardiac type)
- TNNT3 (troponin T3, fast skeletal type)
- WDR1 (WD repeat domain 1)
